CAY10498
Homo sapiens, Probes & Drugs

Targets (4):
- ADORA1 (adenosine A1 receptor): cellular pActivity 5.65
- ADORA2A (adenosine A2a receptor): cellular pActivity 5.11
- ADORA3 (adenosine A3 receptor): cellular pActivity 7.43
- GPR183 (G protein-coupled receptor 183): cellular pActivity 5.42
